Set: PMC2519092 F2
Species: Homo sapiens
Database: Enrichr library PFOCR Pathways 2023
Study: PMC2519092
Set type: genes read from a pathway figure of a published paper
Resource: https://pfocr.wikipathways.org/

Genes (16):
- H2-BL
- HLA-C (major histocompatibility complex, class I, C)
- H2-Q1
- TRH (thyrotropin releasing hormone)
- H2-Q6
- H2-Q4
- H2-K1
- H2-D1
- H2-Q7
- ACD (ACD shelterin complex subunit and telomerase recruitment factor)
- GM8909
- CDS1 (CDP-diacylglycerol synthase 1)
- H2-Q2
- HLA-A (major histocompatibility complex, class I, A)
- GM10499
- H2-Q10
